Set: otolith development
Species: Danio rerio
Database: FishEnrichr library Phenotype GeneRIF Predicted zscore
Set type: genes predicted for the term from their co-expression with genes already linked to it

Genes (62):
myo5b cav1 lrp5 notch3 cfl1l itgav ltbp3 myo1cb runx2b egfl6 piezo1 spint1a aqp3a itga6b twist3 jag1b ntn5 il6st tfap2c hmgcs1 notch2 cd2ap angptl2b net1 mmp2
ism1 col18a1a erbb3a col12a1b sparc mul2 cldnb col1a1b jag2b upk3b lum nes creb3l2 ldb2a pkd2 abcc6a pkp2 mdka cavin1b jupa mmp14a ccdc80 rbp4 tp63 abrab
egfra pdgfrb fgfr2 dlx3b enc3 osr1 pappa2 itgb3a ar notum2 grhl1 srgap2
